# Acromegaly

Organism: Homo sapiens
Source: Orphanet rare diseases and associated genes

A rare acquired endocrine disease related to excessive production of growth hormone (GH) and characterized by progressive somatic disfigurement (mainly involving the face and extremities) and systemic manifestations.

Associated genes (2):
- AIP (AHR interacting HSP90 co-chaperone): major susceptibility factor, PMID:20530095 PMID:23038625 PMID:23300914
- GPR101 (G protein-coupled receptor 101): major susceptibility factor, PMID:25470569

Identifier: ORPHA:963
Parent terms: is a Somatotropic adenoma; is a Hyperpituitarism; is a Rare female infertility due to hypothalamic-pituitary-gonadal axis disorder
